Organism: Homo sapiens
Source: Enrichr library NCI-60 Cancer Cell Lines
Set type: genes highly expressed in a cancer cell line relative to other lines
Resource: http://biogps.org/downloads/

Genes (183):
GCC2, MAP3K9, RHOV, PRPF40A, PIGO, APOBEC3B, LARP4B, EIF5A, CRTAM, PFKL, GSTM4, STXBP2, CTBP2, ALDH1B1, ZDHHC3, NFX1, NF1, STK17B, SLC12A2, PRRG2, VILL, PAFAH1B2, CXCL5, PRKACA, SLC25A10,
UGP2, TGFBRAP1, ARHGAP32, HOXB9, ERO1A, NUDT15, LAD1, SATB2, CEBPZ, PAK1, RORA, ATP2C1, SLC35F6, PF4, SOX9, NR2F2, KIT, PGAP2, EFCAB14, DLG3, CDH1, PSME4, MAPK8, CEP76, MORC4,
STRN3, GLB1L2, SLC7A8, PITX2, LRRC42, FOCAD, CNOT9, PARM1, WEE1, STBD1, SLC7A1, LSR, DUSP6, CSTF3, KHSRP, BTG3, SPINT1, OSGEP, RASSF7, CPAP, NUDT4, CST7, ACAA2, TNFSF15, ZNF324,
LGALS8, INTS5, PEX13, AP1S1, UBE4B, PTBP3, ABCB8, TJP1, MLLT3, SMU1, GDPD3, LRP6, SET, LRRC37A4P, ABCE1, VRK2, FAT1, DCAF15, PKP2, EPS8L2, RNF43, TPP2, AGR2, TONSL, ENTPD3,
EREG, FZR1, RNF126P1, B3GNT2, MCM4, ACAA1, EHMT2, SPTLC2, MED16, INAVA, IFT25, ARHGEF12, CHML, EHMT1, INTS1, INPP5B, NUP98, FANCC, TWSG1, TAF1B, CTDSPL, HOXA11, SLC1A1, ROCK2, HMGCS1,
SPRED2, KCTD17, RASSF9, MLLT10, ARHGAP35, KCNV1, PEX1, GCHFR, EPB41L2, CDC25C, GTF2F1, ING1, TYRO3, CASP2, RAB27B, PRSS22, HIPK3, CRYBG2, ERG28, VDR, SLC6A6, TNNC1, DTX2, CNNM3, CYP2J2,
MTUS1, OLR1, PPP3R1, LGALSL, MISP, MSX2, B4GALT1, SRRT, HOXA7, SPTBN1, HNRNPL, CDX2, PCLAF, SRBD1, QRSL1, TADA2A, DNAJC17, BMP4, IL33, SGPL1, CLDN7, FUCA1, YTHDC2, SYNCRIP, GINS4,
ST14, LY6G6D, PKP3, LPAR2, PERP, MOCOS, RAD51, KLK6

Set: DLD1
